# NONHSAG030162

Organism: Homo sapiens
Source: miEAA, NPInter precursor

microRNAs (2):
hsa-mir-421, hsa-mir-411
